Compound: PD148515
Species: Homo sapiens
Database: Probes & Drugs

Targets (6):
- KMT2A (lysine methyltransferase 2A): biochemical pActivity 4.55
- GLA (galactosidase alpha): biochemical pActivity 4.45
- RXFP1 (relaxin family peptide receptor 1): biochemical pActivity 4.55
- MEN1 (menin 1): biochemical pActivity 4.55
- GAA (alpha glucosidase): biochemical pActivity 4.45
- KDM4E (lysine demethylase 4E): biochemical pActivity 4.55
